# MYB58 binding targets (part 1 of 2)

Organism: Arabidopsis thaliana
Source: Plant Cistrome DAP-seq (O'Malley et al. 2016)
Assay: DAP-seq on PCR-amplified, unmethylated leaf genomic DNA
Peaks: 17126
Target rule: peak summit from 1,000 bp upstream to 200 bp downstream of the gene start

Genes with a peak near their start (4487):
4CL1, 4CL2, 4CL3, 4CL8, AAE15, AAE18, AAP3, AARE, AAT1, ABA4, ABCA8, ABCB1, ABCB20, ABCB26, ABCB28, ABCB5, ABCB7, ABCC2, ABCC7, ABCG1, ABCG16, ABCG18, ABCG2, ABCG23, ABCG26,
ABCG29, ABCG32, ABCG33, ABCG34, ABCG5, ABCG6, ABCI11, ABCI12, ABCI13, ABCI15, ABCI19, ABCI20, ABF2, ABI2, ABIL2, ACA2, ACA5, ACA7, ACA8, ACBP2, ACD32.1, ACDO1, ACLA-1, ACLA-2, ACLA-3,
ACLB-1, ACLB-2, ACP1, ACR11, ACR6, ACR7, ACR8, ACS2, ACS5, ACS9, ACT11, ACT2, ACYB-2, ADH1, ADK1, ADK2, ADL6, ADPG1, ADR1, ADSS, ADT1, ADT4, ADT5, ADT6, AE7,
AER, AGL103, AGL48, AGL55, AGL61, AGL75, AGL83, AGO7, AGO9, AGP10, AGP11, AGP14, AGP18, AGP19, AGP2, AGP21, AGP25, AGP30, AGP40, AGP9, AGT2, AHA10, AHP3, AHP5, AIL5,
AIP2, AIP3, AIR1, AK-HSDH I, AK-LYS1, AKN2, AKR2, AKR2B, AL2, ALDH10A8, ALDH10A9, ALDH2B7, ALDH3F1, ALDH3H1, ALDH3I1, ALDH6B2, ALKBH2, ALL1, AMI1, AMSH2, AN, AO1, AO4, AOP3, AP3,
APC2, APE1, APG10, APG2, APG5, APK, APL1, APPR6, APR1, APT1, APX1, APX2, APX5, APY1, AQI, AR192, ARA7, ARAC5, ARF1, ARFA1F, ARFB1B, ARI8, ARL2, ARLA1C, ARO1,
ARO4, ARP6, arpc2b, ARR3, ARR7, AS2, ASB1, ASD1, ASF1B, ASG1, ASG4, ASL9, ASML2, ASP4, ASP5, AT-HSFA7B, AT1G01115, AT1G01230, AT1G01350, AT1G01471, AT1G01570, AT1G01710, AT1G01880, AT1G01890, AT1G02030,
AT1G02040, AT1G02110, AT1G02150, AT1G02210, AT1G02260, AT1G02380, AT1G02420, AT1G02770, AT1G02810, AT1G02952, AT1G03040, AT1G03440, AT1G03540, AT1G03545, AT1G03610, AT1G03650, AT1G03660, AT1G03710, AT1G03820, AT1G03830, AT1G03920, AT1G03940, AT1G04140, AT1G04171, AT1G04200,
AT1G04290, AT1G04300, AT1G04320, AT1G04360, AT1G04670, AT1G04778, AT1G04840, AT1G05020, AT1G05136, AT1G05270, AT1G05290, AT1G05310, AT1G05320, AT1G05330, AT1G05450, AT1G05562, AT1G05780, AT1G05894, AT1G05925, AT1G05980, AT1G06000, AT1G06002, AT1G06010, AT1G06137, AT1G06149,
AT1G06240, AT1G06265, AT1G06270, AT1G06340, AT1G06470, AT1G06550, AT1G06560, AT1G06790, AT1G06880, AT1G07100, AT1G07220, AT1G07450, AT1G07460, AT1G07520, AT1G07690, AT1G07702, AT1G07730, AT1G07760, AT1G07795, AT1G07885, AT1G07940, AT1G08005, AT1G08040, AT1G08160, AT1G08230,
AT1G08340, AT1G08710, AT1G08790, AT1G09050, AT1G09130, AT1G09176, AT1G09190, AT1G09390, AT1G09440, AT1G09460, AT1G09470, AT1G09480, AT1G09500, AT1G09575, AT1G09650, AT1G09880, AT1G10100, AT1G10110, AT1G10150, AT1G10280, AT1G10320, AT1G10350, AT1G10530, AT1G10800, AT1G10810,
AT1G10880, AT1G10980, AT1G11070, AT1G11145, AT1G11220, AT1G11230, AT1G11300, AT1G11330, AT1G11360, AT1G11440, AT1G11520, AT1G11630, AT1G11640, AT1G11785, AT1G11850, AT1G11860, AT1G12000, AT1G12050, AT1G12230, AT1G12411, AT1G12451, AT1G12460, AT1G12500, AT1G12570, AT1G12650,
AT1G13200, AT1G13360, AT1G13540, AT1G13830, AT1G13840, AT1G13850, AT1G14170, AT1G14225, AT1G14230, AT1G14430, AT1G14549, AT1G14560, AT1G14600, AT1G14688, AT1G14890, AT1G14940, AT1G15120, AT1G15175, AT1G15180, AT1G15200, AT1G15250, AT1G15260, AT1G15270, AT1G15280, AT1G15290,
AT1G15385, AT1G15400, AT1G15410, AT1G15415, AT1G15420, AT1G15430, AT1G15710, AT1G15770, AT1G15830, AT1G16180, AT1G16310, AT1G16350, AT1G16445, AT1G16480, AT1G16510, AT1G16858, AT1G16860, AT1G16870, AT1G16950, AT1G17430, AT1G17490, AT1G17620, AT1G17744, AT1G18170, AT1G18270,
AT1G18280, AT1G18486, AT1G18490, AT1G18720, AT1G18735, AT1G18780, AT1G18820, AT1G18980, AT1G19000, AT1G19110, AT1G19130, AT1G19170, AT1G19190, AT1G19310, AT1G19320, AT1G19485, AT1G19660, AT1G19690, AT1G19715, AT1G19720, AT1G19930, AT1G19968, AT1G19980, AT1G20040, AT1G20100,
AT1G20220, AT1G20270, AT1G20280, AT1G20290, AT1G20490, AT1G20680, AT1G20740, AT1G20750, AT1G20760, AT1G20770, AT1G20816, AT1G20950, AT1G20967, AT1G21400, AT1G21420, AT1G21440, AT1G21470, AT1G21475, AT1G21500, AT1G21530, AT1G21540, AT1G21590, AT1G21722, AT1G21790, AT1G21864,
AT1G21990, AT1G22060, AT1G22065, AT1G22067, AT1G22180, AT1G22290, AT1G22403, AT1G22410, AT1G22440, AT1G22470, AT1G22540, AT1G22830, AT1G22980, AT1G23040, AT1G23052, AT1G23110, AT1G23120, AT1G23149, AT1G23150, AT1G23180, AT1G23220, AT1G23240, AT1G23250, AT1G23390, AT1G23460,
AT1G23560, AT1G23590, AT1G23640, AT1G23650, AT1G23710, AT1G23850, AT1G23970, AT1G24000, AT1G24010, AT1G24030, AT1G24110, AT1G24140, AT1G24159, AT1G24210, AT1G24267, AT1G24320, AT1G24330, AT1G24350, AT1G24360, AT1G24388, AT1G24430, AT1G24560, AT1G24600, AT1G24735, AT1G25230,
AT1G25370, AT1G25510, AT1G25530, AT1G25550, AT1G25570, AT1G26100, AT1G26160, AT1G26200, AT1G26208, AT1G26218, AT1G26300, AT1G26450, AT1G26460, AT1G26590, AT1G26690, AT1G26796, AT1G26815, AT1G26916, AT1G26920, AT1G26940, AT1G27050, AT1G27240, AT1G27260, AT1G27461, AT1G27610,
AT1G27620, AT1G27900, AT1G28000, AT1G28090, AT1G28280, AT1G28281, AT1G28350, AT1G28400, AT1G28600, AT1G28610, AT1G28680, AT1G28815, AT1G29025, AT1G29070, AT1G29240, AT1G29290, AT1G29370, AT1G29380, AT1G29480, AT1G29500, AT1G29530, AT1G29540, AT1G29700, AT1G29710, AT1G29760,
AT1G29785, AT1G29790, AT1G29830, AT1G29880, AT1G29960, AT1G30020, AT1G30300, AT1G30475, AT1G30710, AT1G30960, AT1G31050, AT1G31090, AT1G31310, AT1G31370, AT1G31380, AT1G31390, AT1G31440, AT1G31460, AT1G31490, AT1G31710, AT1G31720, AT1G31790, AT1G31935, AT1G32280, AT1G32290,
AT1G32410, AT1G32780, AT1G33080, AT1G33170, AT1G33230, AT1G33250, AT1G33420, AT1G33470, AT1G33700, AT1G33709, AT1G33710, AT1G33811, AT1G33890, AT1G34010, AT1G34047, AT1G34060, AT1G34220, AT1G34270, AT1G34350, AT1G34418, AT1G34480, AT1G34500, AT1G34560, AT1G34575, AT1G34580,
AT1G34640, AT1G35180, AT1G35181, AT1G35220, AT1G35250, AT1G35333, AT1G35365, AT1G35375, AT1G35420, AT1G35490, AT1G35516, AT1G35545, AT1G35625, AT1G35830, AT1G36675, AT1G36745, AT1G36942, AT1G37007, AT1G37010, AT1G37020, AT1G37162, AT1G42120, AT1G42480, AT1G42960, AT1G43005,
AT1G43171, AT1G43722, AT1G44191, AT1G44920, AT1G44970, AT1G44990, AT1G45010, AT1G45160, AT1G45165, AT1G45229, AT1G45242, AT1G45244, AT1G46554, AT1G47280, AT1G47330, AT1G47395, AT1G47480, AT1G47730, AT1G47770, AT1G47900, AT1G47940, AT1G47970, AT1G47980, AT1G48060, AT1G48160,
AT1G48570, AT1G48830, AT1G48840, AT1G48860, AT1G48990, AT1G49210, AT1G49230, AT1G49250, AT1G49260, AT1G49450, AT1G49490, AT1G49650, AT1G49740, AT1G49990, AT1G50020, AT1G50140, AT1G50270, AT1G50691, AT1G50740, AT1G50750, AT1G50950, AT1G50954, AT1G51110, AT1G51172, AT1G51440,
AT1G51650, AT1G51730, AT1G51990, AT1G52100, AT1G52540, AT1G52565, AT1G52620, AT1G52630, AT1G52640, AT1G52650, AT1G52660, AT1G52680, AT1G52695, AT1G52820, AT1G52860, AT1G53200, AT1G53210, AT1G53360, AT1G53780, AT1G53790, AT1G53800, AT1G53801, AT1G53950, AT1G53970, AT1G54200,
AT1G54385, AT1G54540, AT1G55090, AT1G55210, AT1G55365, AT1G55535, AT1G55790, AT1G55928, AT1G55930, AT1G56020, AT1G56140, AT1G56230, AT1G56310, AT1G56320, AT1G56400, AT1G56460, AT1G56700, AT1G56720, AT1G57610, AT1G57613, AT1G57650, AT1G57780, AT1G57850, AT1G57906, AT1G58037,
AT1G58070, AT1G58170, AT1G58220, AT1G58225, AT1G58230, AT1G58242, AT1G58390, AT1G58420, AT1G59453, AT1G59722, AT1G59790, AT1G60000, AT1G60320, AT1G60400, AT1G60720, AT1G61050, AT1G61390, AT1G61400, AT1G61475, AT1G61590, AT1G61688, AT1G61795, AT1G61960, AT1G61970, AT1G62010,
AT1G62030, AT1G62305, AT1G62333, AT1G62680, AT1G62730, AT1G62770, AT1G62978, AT1G63070, AT1G63080, AT1G63100, AT1G63140, AT1G63230, AT1G63240, AT1G63290, AT1G63310, AT1G63410, AT1G63490, AT1G63550, AT1G63870, AT1G63950, AT1G64020, AT1G64150, AT1G64190, AT1G64195, AT1G64510,
AT1G64600, AT1G64625, AT1G64628, AT1G64680, AT1G65090, AT1G65170, AT1G65180, AT1G65210, AT1G65230, AT1G65270, AT1G65560, AT1G65570, AT1G65870, AT1G66060, AT1G66100, AT1G66110, AT1G66190, AT1G66245, AT1G66290, AT1G66310, AT1G66430, AT1G66480, AT1G66553, AT1G66650, AT1G66720,
AT1G66810, AT1G66820, AT1G66830, AT1G67025, AT1G67148, AT1G67180, AT1G67280, AT1G67350, AT1G67460, AT1G67470, AT1G67635, AT1G67670, AT1G67700, AT1G67820, AT1G68070, AT1G68080, AT1G68185, AT1G68270, AT1G68440, AT1G68568, AT1G68660, AT1G68680, AT1G68810, AT1G68850, AT1G68860,
AT1G68960, AT1G69080, AT1G69150, AT1G69170, AT1G69420, AT1G69526, AT1G69630, AT1G69710, AT1G69910, AT1G70050, AT1G70130, AT1G70160, AT1G70185, AT1G70340, AT1G70430, AT1G70470, AT1G70500, AT1G70640, AT1G70680, AT1G70780, AT1G70782, AT1G70810, AT1G70970, AT1G70990, AT1G71015,
AT1G71070, AT1G71150, AT1G71170, AT1G71320, AT1G71691, AT1G71780, AT1G71840, AT1G71970, AT1G72010, AT1G72070, AT1G72110, AT1G72120, AT1G72175, AT1G72200, AT1G72230, AT1G72240, AT1G72350, AT1G72410, AT1G72420, AT1G72510, AT1G72840, AT1G72850, AT1G72880, AT1G72950, AT1G73170,
AT1G73240, AT1G73320, AT1G73325, AT1G73530, AT1G73655, AT1G73810, AT1G73940, AT1G74050, AT1G74055, AT1G74060, AT1G74240, AT1G74360, AT1G74370, AT1G74460, AT1G74570, AT1G74730, AT1G74750, AT1G74790, AT1G74875, AT1G75150, AT1G75160, AT1G75163, AT1G75166, AT1G75180, AT1G75190,
AT1G75290, AT1G75295, AT1G75370, AT1G75400, AT1G75460, AT1G75560, AT1G75570, AT1G75640, AT1G75650, AT1G75720, AT1G75760, AT1G75800, AT1G75810, AT1G75891, AT1G76065, AT1G76070, AT1G76240, AT1G76330, AT1G76370, AT1G76460, AT1G76550, AT1G77010, AT1G77060, AT1G77100, AT1G77122,
AT1G77190, AT1G77220, AT1G77260, AT1G77270, AT1G77370, AT1G77500, AT1G77520, AT1G77550, AT1G77560, AT1G77570, AT1G77660, AT1G77682, AT1G77855, AT1G77932, AT1G78110, AT1G78400, AT1G78420, AT1G78480, AT1G78560, At1g78690p, AT1G78750, AT1G78910, AT1G78990, AT1G78995, AT1G79010,
AT1G79030, AT1G79190, AT1G79640, AT1G79710, AT1G80000, AT1G80150, AT1G80220, AT1G80230, AT1G80290, AT1G80360, AT1G80520, AT1G80750, AT1G80780, AT1G80850, AT1G80865, AT1G80970, AT2G01010, AT2G01023, AT2G01060, AT2G01070, AT2G01240, AT2G01580, AT2G01600, AT2G01610, AT2G01780,
AT2G02498, AT2G02515, AT2G02520, AT2G02610, AT2G02835, AT2G02960, AT2G03370, AT2G03380, AT2G03460, AT2G03505, AT2G03821, AT2G04220, AT2G04400, AT2G04500, AT2G04520, AT2G04570, AT2G04650, AT2G04840, AT2G04910, AT2G05220, AT2G05400, AT2G05632, AT2G05635, AT2G05752, AT2G05755,
AT2G05812, AT2G05910, AT2G05920, AT2G06040, AT2G06090, AT2G06845, AT2G07180, AT2G07640, AT2G08986, AT2G09795, AT2G10260, AT2G10975, AT2G11623, AT2G11626, AT2G11773, AT2G11852, AT2G11891, AT2G13125, AT2G13422, AT2G13720, AT2G13950, AT2G14255, AT2G14520, AT2G14692, AT2G14860,
AT2G14870, AT2G14910, AT2G15110, AT2G15260, AT2G15300, AT2G15500, AT2G15580, AT2G15695, AT2G15930, AT2G16005, AT2G16019, AT2G16020, AT2G16190, AT2G16250, AT2G16270, AT2G16360, AT2G16365, AT2G16580, AT2G16630, AT2G16660, AT2G16668, AT2G16760, AT2G16790, AT2G16800, AT2G17020,
AT2G17030, AT2G17140, AT2G17170, AT2G17210, AT2G17630, AT2G17680, AT2G17787, AT2G17990, AT2G18162, AT2G18210, AT2G18400, AT2G18420, AT2G18600, AT2G18770, AT2G18850, AT2G18890, AT2G18917, AT2G19000, AT2G19080, AT2G19290, AT2G19360, AT2G19385, AT2G19680, AT2G19750, AT2G19870,
AT2G20060, AT2G20470, AT2G20590, AT2G20921, AT2G21100, AT2G21120, AT2G21200, AT2G21340, AT2G21420, AT2G21430, AT2G21480, AT2G21570, AT2G21630, AT2G21670, AT2G21680, AT2G21990, AT2G22050, AT2G22200, AT2G22201, AT2G22370, AT2G22400, AT2G22420, AT2G22510, AT2G22520, AT2G22530,
AT2G22750, AT2G22760, AT2G22807, AT2G22890, AT2G22905, AT2G22930, AT2G22960, AT2G23118, AT2G23270, AT2G23370, AT2G23400, AT2G23450, AT2G23690, AT2G23700, AT2G23910, AT2G23945, AT2G24020, AT2G24280, AT2G24310, AT2G24330, AT2G24460, AT2G24545, AT2G24560, AT2G24580, AT2G24600,
AT2G24680, AT2G24683, AT2G24700, AT2G24870, AT2G24880, AT2G24950, AT2G25210, AT2G25280, AT2G25355, AT2G25360, AT2G25400, AT2G25410, AT2G25520, AT2G25530, AT2G25590, AT2G25970, AT2G25980, AT2G25990, AT2G26120, AT2G26200, AT2G26355, AT2G26380, AT2G26450, AT2G26800, AT2G27240,
AT2G27260, AT2G27285, AT2G27700, AT2G27730, AT2G27740, AT2G27940, AT2G27980, AT2G28060, AT2G28105, AT2G28130, AT2G28240, AT2G28315, AT2G28410, AT2G28625, AT2G28770, AT2G28940, AT2G28960, AT2G28970, AT2G29040, AT2G29070, AT2G29210, AT2G29600, AT2G29628, AT2G29710, AT2G30150,
AT2G30190, AT2G30350, AT2G30430, AT2G30530, AT2G30540, AT2G30680, AT2G30810, AT2G30820, AT2G30850, AT2G31040, AT2G31090, AT2G31141, AT2G31210, AT2G31215, AT2G31490, AT2G31590, AT2G31670, AT2G31730, AT2G31790, AT2G31800, AT2G31810, AT2G31850, AT2G32090, AT2G32179, AT2G32190,
AT2G32280, AT2G32295, AT2G32430, AT2G33051, AT2G33255, AT2G33360, AT2G33420, AT2G33705, AT2G33730, AT2G33850, AT2G33855, AT2G33890, AT2G33900, AT2G33950, AT2G34170, AT2G34185, AT2G34186, AT2G34190, AT2G34200, AT2G34380, AT2G34590, AT2G34620, AT2G34730, AT2G34970, AT2G35120,
AT2G35170, AT2G35208, AT2G35390, AT2G35410, AT2G35460, AT2G35580, AT2G35585, AT2G35612, AT2G35750, AT2G35760, AT2G35765, AT2G35810, AT2G35900, AT2G35920, AT2G36210, AT2G36240, AT2G36290, AT2G36295, AT2G36300, AT2G36340, AT2G36350, AT2G36370, AT2G36500, AT2G36510, AT2G36770,
AT2G36860, AT2G36881, AT2G37030, AT2G37035, AT2G37070, AT2G37478, AT2G37480, AT2G37580, AT2G37585, AT2G37660, AT2G37680, AT2G37690, AT2G37900, AT2G38010, AT2G38025, AT2G38030, AT2G38152, AT2G38240, AT2G38304, AT2G38500, AT2G38580, AT2G38600, AT2G38646, AT2G38780, AT2G38823,
AT2G38890, AT2G38900, AT2G38950, AT2G39110, AT2G39440, AT2G39560, AT2G39580, AT2G39590, AT2G39600, AT2G39630, AT2G39710, AT2G40008, AT2G40070, AT2G40113, AT2G40116, AT2G40250, AT2G40400, AT2G40420, AT2G40450, AT2G40802, AT2G40925, AT2G41040, AT2G41160, AT2G41170, AT2G41225,
AT2G41415, AT2G41451, AT2G41475, AT2G41600, AT2G41610, AT2G41730, AT2G41750, AT2G41760, AT2G41790, AT2G42020, AT2G42060, AT2G42140, AT2G42170, AT2G42310, AT2G42360, AT2G42370, AT2G42480, AT2G42485, AT2G42520, AT2G42660, AT2G42670, AT2G42690, AT2G42700, AT2G42760, AT2G42780,
AT2G42860, AT2G42930, AT2G42990, AT2G43160, AT2G43180, AT2G43235, AT2G43340, AT2G43370, AT2G43375, AT2G43386, AT2G43390, AT2G43420, AT2G43470, AT2G43630, AT2G43700, AT2G43720, AT2G43740, AT2G43745, AT2G43760, AT2G43770, AT2G43780, AT2G43800, AT2G44060, AT2G44070, AT2G44130,
AT2G44230, AT2G44250, AT2G44300, AT2G44304, AT2G44310, AT2G44320, AT2G44330, AT2G44380, AT2G44390, AT2G44430, AT2G44510, AT2G44581, AT2G44700, AT2G44710, AT2G44730, AT2G44735, AT2G44760, AT2G44940, AT2G45040, AT2G45290, AT2G45300, AT2G45403, AT2G45620, AT2G45750, AT2G45910,
AT2G45920, AT2G45940, AT2G46170, AT2G46220, AT2G46250, AT2G46290, AT2G46320, AT2G46490, AT2G46520, AT2G46535, AT2G46550, AT2G46560, AT2G46567, AT2G46690, AT2G46850, AT2G46915, AT2G47310, AT2G47360, AT2G47370, AT2G47380, AT2G47480, AT2G47485, AT2G47500, AT2G47530, AT2G47570,
AT2G47640, AT2G47670, AT2G47830, AT2G47844, AT2G47850, AT2G47895, AT2G47970, AT2G48000, AT2G48160, AT3G01310, AT3G01322, AT3G01325, AT3G01450, AT3G01560, AT3G01580, AT3G01705, AT3G01760, AT3G01810, AT3G01820, AT3G01830, AT3G01880, AT3G01980, AT3G02160, AT3G02190, AT3G02242,
AT3G02360, AT3G02390, AT3G02420, AT3G02450, AT3G02460, AT3G02670, AT3G02750, AT3G02790, AT3G02880, AT3G03030, AT3G03150, AT3G03160, AT3G03210, AT3G03330, AT3G03430, AT3G03456, AT3G03560, AT3G03610, AT3G03700, AT3G03845, AT3G03880, AT3G03940, AT3G03990, AT3G04160, AT3G04220,
AT3G04300, AT3G04360, AT3G04490, AT3G04500, AT3G04540, AT3G04550, AT3G04590, AT3G04721, AT3G04780, AT3G04930, AT3G05050, AT3G05060, AT3G05080, AT3G05230, AT3G05320, AT3G05327, AT3G05410, AT3G05600, AT3G05602, AT3G05670, AT3G05685, AT3G05725, AT3G05730, AT3G05770, AT3G05920,
AT3G05936, AT3G05940, AT3G05990, AT3G06035, AT3G06105, AT3G06142, AT3G06200, AT3G06240, AT3G06270, AT3G06390, AT3G06435, AT3G06470, AT3G06620, AT3G06750, AT3G06760, AT3G07110, AT3G07180, AT3G07185, AT3G07200, AT3G07290, AT3G07460, AT3G07470, AT3G07480, AT3G07700, AT3G08490,
AT3G08570, AT3G08630, AT3G08636, AT3G08640, AT3G08650, AT3G08890, AT3G09032, AT3G09035, AT3G09160, AT3G09320, AT3G09730, AT3G09760, AT3G09980, AT3G10060, AT3G10116, AT3G10120, AT3G10260, AT3G10320, AT3G10350, AT3G10590, AT3G10810, AT3G10840, AT3G10845, AT3G11000, AT3G11100,
AT3G11150, AT3G11210, AT3G11285, AT3G11320, AT3G11395, AT3G11450, AT3G11490, AT3G11560, AT3G11590, AT3G11620, AT3G11630, AT3G11780, AT3G11800, AT3G11810, AT3G11825, AT3G11890, AT3G12030, AT3G12100, AT3G12170, AT3G12410, AT3G12430, AT3G12540, AT3G12650, AT3G12760, AT3G12900,
AT3G13070, AT3G13140, AT3G13226, AT3G13227, AT3G13228, AT3G13240, AT3G13510, AT3G13590, AT3G13600, AT3G13680, AT3G13760, AT3G13820, AT3G13840, AT3G13990, AT3G14067, AT3G14100, AT3G14200, AT3G14220, AT3G14320, AT3G14360, AT3G14380, AT3G14560, AT3G14600, AT3G14830, AT3G14910,
AT3G14920, AT3G14960, AT3G15010, AT3G15070, AT3G15080, AT3G15300, AT3G15770, AT3G15830, AT3G15860, AT3G15870, AT3G15920, AT3G15970, AT3G16010, AT3G16190, AT3G16650, AT3G16660, AT3G16710, AT3G16800, AT3G16940, AT3G16970, AT3G17120, AT3G17130, AT3G17400, AT3G17480, AT3G17500,
AT3G17570, AT3G17675, AT3G17680, AT3G17845, AT3G17998, AT3G18215, AT3G18280, AT3G18580, AT3G18870, AT3G18950, AT3G18957, AT3G18960, AT3G19000, AT3G19085, AT3G19100, AT3G19120, AT3G19184, AT3G19360, AT3G19370, AT3G19390, AT3G19460, AT3G19680, AT3G19790, AT3G20200, AT3G20260,
AT3G20270, AT3G20350, AT3G20390, AT3G20510, AT3G20690, AT3G20760, AT3G20850, AT3G20898, AT3G20966, AT3G21300, AT3G21310, AT3G21650, AT3G21690, AT3G21790, AT3G22142, AT3G22150, AT3G22160, AT3G22250, AT3G22430, AT3G22450, AT3G22540, AT3G22600, AT3G22620, AT3G22800, AT3G23300,
AT3G23320, AT3G23390, AT3G23460, AT3G23570, AT3G23750, AT3G23860, AT3G23930, AT3G24000, AT3G24030, AT3G24068, AT3G24070, AT3G24230, AT3G24510, AT3G24518, AT3G24600, AT3G24740, AT3G24840, AT3G24850, AT3G25030, AT3G25400, AT3G25460, AT3G25640, AT3G25795, AT3G25855, AT3G25950,
AT3G26235, AT3G26370, AT3G26440, AT3G26616, AT3G26700, AT3G26770, AT3G26920, AT3G26950, AT3G26960, AT3G27200, AT3G27270, AT3G27425, AT3G27500, AT3G27570, AT3G27600, AT3G27680, AT3G27884, AT3G28193, AT3G28216, AT3G28220, AT3G28420, AT3G28440, AT3G28460, AT3G28720, AT3G28750,
AT3G28899, AT3G29034, AT3G29080, AT3G29130, AT3G29190, AT3G29195, AT3G29305, AT3G29310, AT3G29330, AT3G29630, AT3G29680, AT3G29791, AT3G30160, AT3G30222, AT3G30235, AT3G30805, AT3G31430, AT3G33528, AT3G33530, AT3G41762, AT3G41768, AT3G41979, AT3G42390, AT3G42550, AT3G42628,
AT3G42630, AT3G42728, AT3G43280, AT3G43290, AT3G43291, AT3G43550, AT3G43829, AT3G44230, AT3G44450, AT3G44590, AT3G44765, AT3G44810, AT3G44850, AT3G45040, AT3G45080, AT3G45200, AT3G45440, AT3G45443, AT3G45470, AT3G45490, AT3G45580, AT3G45620, AT3G45680, AT3G45700, AT3G45710,
AT3G45840, AT3G45880, AT3G45965, AT3G46110, AT3G46170, AT3G46300, AT3G46570, AT3G46630, AT3G46650, AT3G46658, AT3G46680, AT3G46690, AT3G46750, AT3G46870, AT3G47070, AT3G47170, AT3G47190, AT3G47250, AT3G47540, AT3G47660, AT3G47830, AT3G47836, AT3G47840, AT3G47980, AT3G48020,
AT3G48060, AT3G48115, AT3G48180, AT3G48390, AT3G48450, AT3G48510, AT3G48550, AT3G48710, AT3G48770, AT3G48810, AT3G48840, AT3G48860, AT3G48880, AT3G48900, AT3G48940, AT3G48960, AT3G49050, AT3G49100, AT3G49270, AT3G49310, AT3G49320, AT3G49330, AT3G49440, AT3G49450, AT3G49551,
AT3G49645, AT3G49650, AT3G49740, AT3G49820, AT3G49840, AT3G49890, AT3G49900, AT3G50030, AT3G50200, AT3G50210, AT3G50300, AT3G50340, AT3G50400, AT3G50420, AT3G50505, AT3G50682, AT3G50685, AT3G50780, AT3G50990, AT3G51130, AT3G51135, AT3G51180, AT3G51220, AT3G51230, AT3G51238,
AT3G51250, AT3G51270, AT3G51360, AT3G51400, AT3G51510, AT3G51560, AT3G51660, AT3G51700, AT3G51710, AT3G51930, AT3G52130, AT3G52170, AT3G52220, AT3G52230, AT3G52240, AT3G52285, AT3G52320, AT3G52350, AT3G52470, AT3G52550, AT3G52740, AT3G52742, AT3G52765, AT3G52790, AT3G53050,
AT3G53080, AT3G53100, AT3G53190, AT3G53220, AT3G53370, AT3G53590, AT3G53600, AT3G53890, AT3G54085, AT3G54250, AT3G54360, AT3G54363, AT3G54366, AT3G54530, AT3G54580, AT3G54630, AT3G54680, AT3G54740, AT3G54760, AT3G54980, AT3G55020, AT3G55060, AT3G55070, AT3G55420, AT3G55573,
AT3G55580, AT3G55640, AT3G55720, AT3G55735, AT3G55910, AT3G56060, AT3G56080, AT3G56085, AT3G56120, AT3G56140, AT3G56230, AT3G56408, AT3G56600, AT3G56830, AT3G56920, AT3G57110, AT3G57250, AT3G57440, AT3G57500, AT3G57570, AT3G57620, AT3G57730, AT3G57740, AT3G57785, AT3G58210,
AT3G58230, AT3G58320, AT3G58770, AT3G58830, AT3G58930, AT3G59080, AT3G59110, AT3G59190, AT3G59230, AT3G59300, AT3G59370, AT3G59480, AT3G59620, AT3G59695, AT3G59880, AT3G59890, AT3G59940, AT3G60075, AT3G60110, AT3G60238, AT3G60260, AT3G60286, AT3G60340, AT3G60450, AT3G60560,
AT3G60590, AT3G60647, AT3G60650, AT3G60760, AT3G61270, AT3G61320, AT3G61389, AT3G61678, AT3G61680, AT3G61690, AT3G61750, AT3G61755, AT3G61800, AT3G61810, AT3G61947, AT3G61950, AT3G61980, AT3G62097, AT3G62180, AT3G62220, AT3G62336, AT3G62380, AT3G62580, AT3G62590, AT3G62640,
AT3G62870, AT3G62890, AT3G62970, AT3G63090, AT3G63320, AT3G63400, AT3G63445, AT3G66652, AT4G00200, AT4G00238, AT4G00695, AT4G00893, AT4G00990, AT4G01180, AT4G01335, AT4G01575, AT4G01730, AT4G01740, AT4G01870, AT4G01990, AT4G02040, AT4G02090, AT4G02120, AT4G02170, AT4G02200,
AT4G02340, AT4G02410, AT4G02420, AT4G02655, AT4G02660, AT4G02760, AT4G02950, AT4G03020, AT4G03170, AT4G03220, AT4G03260, AT4G03380, AT4G03405, AT4G03410, AT4G03480, AT4G03566, AT4G03570, AT4G03600, AT4G03820, AT4G03940, AT4G04601, AT4G04670, AT4G04750, AT4G05040, AT4G05340,
AT4G05620, AT4G05632, AT4G06534, AT4G06599, AT4G07380, AT4G07932, AT4G08210, AT4G08270, AT4G08690, AT4G08730, AT4G08740, AT4G08868, AT4G08878, AT4G08960, AT4G08967, AT4G09120, AT4G09432, AT4G09500, AT4G09649, AT4G09670, AT4G09810, AT4G09880, AT4G09920, AT4G10030, AT4G10060,
AT4G10070, AT4G10080, AT4G10260, AT4G10265, AT4G10360, AT4G10400, AT4G10430, AT4G10510, AT4G10603, AT4G10800, AT4G10815, AT4G10820, AT4G11020, AT4G11190, AT4G11385, AT4G11393, AT4G11550, AT4G11680, AT4G11690, AT4G11911, AT4G12210, AT4G12220, AT4G12230, AT4G12380, AT4G12530

Family: MYB
Product: myb domain protein 58
GEO sample: GSM1925459
